Organism: Homo sapiens
Source: Enrichr library Rare Diseases GeneRIF ARCHS4 Predictions
Set type: genes associated with a disease
Resource: https://www.ncbi.nlm.nih.gov/gene/about-generif

Genes (200):
ZBBX, ASB3, ODF2L, INO80C, EFCAB12, DNAH12, NOPCHAP1, RSPH10B, HTN1, SRD5A1, CFAP91, FER1L5, SPEF2, TMEM67, CDHR4, GOLGA2P5, DNAH7, CDHR3, RP11-455G16.1, FBXO15, RP11-124L9.2, ZNF670-ZNF695, GNRHR2, SEC14L3, ZNF26,
KIAA1328, KCNE4, LDHAL6CP, FBXL2, CCDC125, DNAH6, FAM227A, FRK, SAXO2, AGBL2, CFAP206, TOGARAM2, SPATA6L, CFAP74, ZBTB8B, C2orf81, TMEM213, TIGD1, CCDC122, AP4S1, ZSCAN30, ZNF382, PCDHA4, WTIP, VWA3B,
DNAH3, MORN3, MEIOC, DNAH9, ZDHHC15, TEX9, DNAH10, CEP126, MIPOL1, DRC9, GSTO2, TCTN2, RP11-10O17.1, DPY19L2P2, SAG, DNAL1, NEK10, IFT38, GLIPR1L2, FAM47E, DNAAF1, DNALI1, PGM5P2, ZC3H11D, PKD1L2,
DRC8, CC2D2A, TMEM212, ARHGAP28, ASPA, CFAP69, AK7, ACOT11, DCDC1, RPAP2, TTLL9, INTU, EFHC1, CCDC157, NWD1, ZNF713, AC156455.2, DYNAP, TPH2, FYB2, CA5A, IFT22, AKR1B15, CCDC40, FHAD1,
TCTN1, ATP10B, HYDIN, AP006285.1, KCNV1, AP006285.2, LINC02898, TRIM73, CFAP92, ECT2L, DRC7, FAM221A, TCF23, WDR93, ADAMTSL3, RGR, OPRD1, AP002962.1, FGF13, RP1-76C18.1, LRRC74B, DNAH2, TEX35, FSIP2, STPG1,
CATSPERG, ZNF385C, FOXL2NB, HCAR1, OLA1P3, CTD-2554C21.2, PDE6A, ZNF471, CLN5, CFAP70, MCF2L2, FAM228B, CYB5R5, CCDC60, POTEC, CFAP263, RP11-307A17.2, C12orf76, CIBAR2, FAM241A, AC008072.1, EPB41L4A, HNRNPA1P54, TTC21A, SNTN,
CFAP221, EFCAB6, RSPH10B2, LHFPL5, CHST6, PRDM7, CFAP65, EPPIN, ZNF19, CFAP97D1, RP5-1000K24.2, KIAA2012, MPV17L, MBD5, CFAP43, HELB, AL023806.1, TMEM231, SANBR, YWHAQP5, LRRC71, RSPH3, TIPE1, TSPAN19, PPIL6,
EYS, ZNF891, GSG1, MTRFR, CCDC169, RP11-153M7.3, CCDC30, STK33, GTF2IP7, CDKL5, EFCAB3, DRC3, IGFL4, CAPS2, TMEM232, SPATA17, SHISA9, CFAP52, OR7D2, ZNF793, NXNL2, ADGB, TCAF2, MYCBPAP, LRTOMT

Gene list: Pigmentary retinopathy
